# ACELLULAR DERMAL MATRIX

Organism: Homo sapiens
Source: DGIdb

Targets (4):
- GSTP1 (glutathione S-transferase pi 1): NCI
- BIRC5 (baculoviral IAP repeat containing 5): NCI
- BAX (BCL2 associated X, apoptosis regulator): NCI
- SRI (sorcin): NCI
